YDJ1
Saccharomyces cerevisiae, YeastEnrichr library PPI Hubs BioGRID 2018

Set type: interaction partners of the named gene

Genes (92):
SSA1, MDY2, CDC28, MSK1, UBC, HXT7, RPT5, ARF1, SAN1, GAS2, CSE4, CLN3, HSP26, PRT1, DHH1, TMA108, PUF3, ORC1, TOM20, ARB1, NAB2, GAL4, SAM50, TMA46, STE12,
HSP104, TOM70, SUP35, PTC7, STE11, CYC8, SET4, NRD1, SEI1, MNN10, SCP160, TOP1, MLP2, SNF2, RPN1, SBP1, ERG4, URA2, HAP1, SSB2, RPN10, VID24, GIS2, SPB4, DSN1,
CRS1, TAT1, YEH1, SGT2, SSA3, YDJ1, COQ8, MMS22, YPL150W, PUF2, SSE2, RCK1, STE6, PRD1, IRC20, KSP1, HMG2, HSL1, UBI4, TOM1, RNQ1, SSE1, NSL1, NR3C1, TFB4,
MCA1, SIS1, EST1, SSA2, CDC10, PGR, RPC82, ISR1, VAM6, RSP5, RAD3, URE2, RPN11, HSP82, SRO9, BFR1, SSB1
